Organism: Homo sapiens
Source: Harmonizome dataset CORUM Protein Complexes
Set type: protein complex
Association: protein-protein complex associations from curated complexes
Measurement: association by literature curation

Genes (10):
ACTL6A, ARID1A, PRMT5, SMARCA2, SMARCB1, SMARCC1, SMARCC2, SMARCD1, SMARCD2, SMARCE1

Gene set: Brm-associated complex
Link: http://mips.helmholtz-muenchen.de/genre/proj/corum/complexdetails.html?id=711
